# Effector memory CD4+ T cell, Peripheral blood

Organism: Homo sapiens
Source: CellMarker 2.0
Tissue: Peripheral blood
Condition: normal

Marker genes (6):
- CD3: experiment (PMID 34594342)
- CD4 (CD4 molecule): experiment (PMID 34594342)
- CD45RO: experiment (PMID 34594342)
- GPR183 (G protein-coupled receptor 183): experiment (PMID 32788748)
- GZMA (granzyme A): experiment (PMID 32788748)
- S100A4 (S100 calcium binding protein A4): experiment (PMID 32788748)

Cell Ontology: CL:0000905
Papers: Single-cell landscape of immunological responses in patients with COVID-19. Nature immunology 2020 (PMID 32788748) | Differential DNA Damage Response of Peripheral Blood Lymphocyte Populations. Frontiers in immunology 2021 (PMID 34594342)
